D-mannose binding
Drosophila melanogaster, Gene Ontology annotations

Binding to mannose, a monosaccharide hexose, stereoisomeric with glucose, that occurs naturally only in polymerized forms called mannans.

Identifier: GO:0005537
Parent terms: is a monosaccharide binding
Aspect: molecular function
Evidence codes: IBA biological aspect of ancestor; IDA direct assay; IEA electronic annotation

Genes annotated directly (5):
- CG13321 (uncharacterized protein): enables, IDA PMID:38324702
- CG5510 (uncharacterized protein): enables, IBA
- ergic53 (ergic53): enables, IBA
- lectin-24Db (lectin-24Db): enables, IDA PMID:11960993
- Lerp (lysosomal enzyme receptor protein): enables, IEA
